Organism: Mus musculus
Source: Gene Ontology annotations
Aspect: molecular function
Evidence codes: IBA biological aspect of ancestor; IEA electronic annotation; IPI physical interaction; ISO sequence orthology

Genes annotated directly (7):
- Cd36 (CD36 molecule): enables, IEA; ISO
- Ceacam1 (CEA cell adhesion molecule 1): enables, IPI with Tlr4 PMID:22496641
- Myd88 (myeloid differentiation primary response gene 88): enables, IPI with Tlr7 PMID:25848864; IBA
- Syk (spleen tyrosine kinase): enables, IPI with Tlr4 PMID:22496641
- Tlr2: enables, ISO
- Tollip (toll interacting protein): enables, IEA; ISO
- Unc93b1 (unc-93 homolog B1, TLR signaling regulator): enables, IPI with Tlr7 PMID:17452530; IPI with Tlr13 PMID:17452530; IPI with Tlr3 PMID:17452530; IPI with Tlr9 PMID:17452530; 4 more

Further genes annotated to more specific terms (5):
- Tirap
- Tlr6
- Tlr1
- Saa3 (serum amyloid A 3)
- Ly96 (lymphocyte antigen 96)

GO term: Toll-like receptor binding
Binding to a Toll-like protein, a pattern recognition receptor that binds pattern motifs from a variety of microbial sources to initiate an innate immune response.
Identifier: GO:0035325
Synonyms: TLR binding
Parent terms: is a signaling receptor binding
Child terms with annotated genes: Toll-like receptor 4 binding (3); Toll-like receptor 2 binding (3)
